Organism: Mus musculus
Source: miEAA, miRTarBase mature

microRNAs (10):
mmu-let-7b-5p, mmu-miR-1199-5p, mmu-miR-181a-5p, mmu-miR-21a-5p, mmu-miR-3069-3p, mmu-miR-3095-3p, mmu-miR-340-5p, mmu-miR-370-3p, mmu-miR-378a-3p, mmu-miR-9-5p

microRNA set: Tgfbr3
